Organism: Homo sapiens
Source: Enrichr library Elsevier Pathway Collection
Set type: genes taking part in a curated pathway
Resource: http://www.transgene.ru/disease-pathways/

Genes (24):
- INS (insulin)
- GSK3B (glycogen synthase kinase 3 beta)
- CPT1B (carnitine palmitoyltransferase 1B)
- IRS2 (insulin receptor substrate 2)
- RPS6KB1 (ribosomal protein S6 kinase B1)
- PTPN1 (protein tyrosine phosphatase non-receptor type 1)
- IL6R (interleukin 6 receptor)
- MTOR (mechanistic target of rapamycin kinase)
- LIPE (lipase E, hormone sensitive type)
- TBC1D4 (TBC1 domain family member 4)
- IL6 (interleukin 6)
- IL6ST (interleukin 6 cytokine family signal transducer)
- ACACB (acetyl-CoA carboxylase beta)
- GYS2 (glycogen synthase 2)
- INSR (insulin receptor)
- AKT1 (AKT serine/threonine kinase 1)
- STAT3 (signal transducer and activator of transcription 3)
- NOS2 (nitric oxide synthase 2)
- PDPK1 (3-phosphoinositide dependent protein kinase 1)
- SOCS3 (suppressor of cytokine signaling 3)
- MAPK8 (mitogen-activated protein kinase 8)
- IRS1 (insulin receptor substrate 1)
- SLC2A4 (solute carrier family 2 member 4)
- PDE3B (phosphodiesterase 3B)

Gene list: IL6 and Insulin Resistance in Muscular Dystrophies
